# MAL2

Organism: Homo sapiens
Source: miEAA, NPInter precursor

microRNAs (2):
hsa-mir-196a-2, hsa-mir-98
